GO term: protein maturation
Species: Bos taurus
Database: Gene Ontology annotations
Description: Any process leading to the attainment of the full functional capacity of a protein.
Identifier: GO:0051604
Parent terms: is a protein metabolic process; part of gene expression
Child terms with annotated genes: protein folding (165); N-terminal protein amino acid acetylation (2); peptide pheromone maturation (1); peptidyl-hypusine biosynthetic process (2); protein lipoylation (4); attachment of GPI anchor to protein (5); protein processing (132); protein activation cascade (15); CAAX-box protein maturation (5); GPI anchor remodelling (2); GPI anchored protein biosynthesis (32)
Aspect: biological process
Further genes annotated only to more specific terms: 339
Evidence codes: IBA biological aspect of ancestor; IEA electronic annotation; ISS sequence or structural similarity

Genes annotated directly (6):
- TSPAN15 (tetraspanin 15): involved in, ISS; IEA
- PRSS37 (serine protease 37): involved in, ISS; IBA
- ISCA1 (iron-sulfur cluster assembly 1): involved in, IBA; IEA
- CLN5 (CLN5 intracellular trafficking protein): involved in, ISS; IEA
- TSPAN33 (tetraspanin 33): involved in, IBA; IEA
- GZMK (granzyme K): involved in, IBA; IEA

Genes annotated directly: involved in, IEA (33):
AIP BOLA2B CASP1 CASP3 CASP7 CASP8 CASP9 CDC37 COX19 DHPS FTMT GALNT2 GDPD2 HHAT IMMP1L IMMP2L LGMN LTO1 MBTPS2 NAA15 NAA16 PRDM16 RHBDF2 RNF123 SEC11C
TESC TMEM260 TSPAN14 UBAC1 UFSP1 YAE1 ZMPSTE24 ZNG1

Genes annotated directly: involved in, IBA (30):
GZMO, KLK5, GZMB, KLK8, F1MIR1, LOC100125946, PRPH2, KLK14, KLK9, KLK13, CMA1A, GZMM, CHCHD4, LOC509956, ATOX1, ISCA2, NAA11, PRSS58, E1B9E7, PRSS61, CMA1B, A0A3Q1MEU3, LOC508858, CFD, LOC505326,
AASDHPPT, PRSS57, BOLA3, PRSS59, KLK4

Genes annotated directly: involved in, IEA; IBA (8):
- CIAO2B (cytosolic iron-sulfur assembly component 2B)
- LMF1 (lipase maturation factor 1)
- LMF2 (lipase maturation factor 2)
- LOC781197 (signal peptidase complex subunit 1)
- NAA10 (N-alpha-acetyltransferase 10, NatA catalytic subunit)
- SPCS1 (signal peptidase complex subunit 1)
- SPCS2 (signal peptidase complex subunit 2)
- SPCS3 (signal peptidase complex subunit 3)

Genes annotated directly: involved in, IEA; ISS; IBA (4):
- CIAO2A (cytosolic iron-sulfur assembly component 2A)
- DNAJB11 (DnaJ heat shock protein family (Hsp40) member B11)
- MMS19 (MMS19 homolog, cytosolic iron-sulfur assembly component)
- SEC11A (SEC11 homolog A, signal peptidase complex subunit)

Genes annotated directly: involved in, ISS (5):
CIAO1, CISD1, QPCT, QPCTL, ZDHHC20
